Organism: Homo sapiens
Source: Harmonizome dataset BioGPS Human Cell Type and Tissue Gene Expression Profiles
Set type: cell type or tissue
Association: gene-cell type or tissue associations by differential expression of gene across cell types and tissues
Measurement: gene expression by microarray

High expression (1226):
PDSS1, NKAIN4, SPDL1, NOTCH1, SH2D1A, FANCG, FANCI, KNTC1, NEIL3, RAD54L, MAD2L2, DNTT, STAT5A, BAHCC1, RFC5, OR6W1P, TTI2, GNA15, TRRAP, LIG3, TAF4, TBCD, INCENP, SMG9, DPY19L2P2,
CHAF1A, CHAF1B, KIF18B, TMSB15B, TMSB15A, KIF15, SLIT1, RHOH, POLE2, CENPM, CENPQ, DHX35, NAA40, ZC4H2, TPX2, BRCA1, LZTFL1, NINJ2, ZNF107, LUC7L2, SMA4, CASP2, ASPM, SMARCD1, RCBTB2,
ADA, ASF1B, SLC26A6, MUTYH, SOX4, NEMP1, HELLS, ESPL1, PRR3, ZNF512B, HJURP, SEPHS1, SHQ1, ERCC6L, UHRF1, DDX11, ZNF282, ALDH1A2, TOP6BL, MELK, SRSF6, NUDT6, DVL2, MCM8, SMO,
KIF11, RNASEH2B, TRIM24, STT3B, CNOT6, ZNF184, TTF1, NR2C2AP, CDT1, SMC2, CBX1, HCFC1, MCM6, H2AX, TYMS, UBR7, ERAL1, CDCA5, DDAH2, RPL23A, LSM4, SNRPF, EZH2, CNOT9, CPSF1,
POLE, CD5, GBF1, CPNE1, THUMPD2, RALY, GINS1, SFT2D3, TOX, NSMCE4A, NXT1, LSM6, MAZ, REXO1, MKI67, IL27, XRCC5, THYN1, SPATA25, ATAD2, SNRPB2, RAD51AP1, TNPO3, XRCC1, NUP205,
MAPKAPK5, LSM2, NONO, PCNA, CDK2, MEN1, CHD7, KIF2C, NOP56, CDC25A, RB1, PAXIP1, ZNF79, SCMH1, MCM3, RAD21, DHX15, ILDR1, RFC1, OR13G1, FAT1, MED12, DNAJB6, CHCHD3, INSIG1,
HNRNPA0, PARP2, HDAC4, CPT1C, APEX1, HNRNPUL1, GMCL1, MXD3, TIMM10B, MAD2L1, SMARCE1, ITM2A, ACAT2, PPP2R2A, RACGAP1, CD47, GID8, CDK5RAP1, SINHCAF, YTHDF1, SDAD1, MTF2, SKP2, ZNF93, TOP2A,
NCAPG2, POLR2H, NELFCD, SNRPB, CPSF4, CHD1L, DCP2, CBX5, SUMO2, CHI3L2, SUMO4, EFL1, HINT2, PCNX4, MCM7, XAB2, BLM, TADA1, EXO1, ARID2, NINL, KIF14, RAD54B, CCNE2, LEF1,
NSD2, MYB, ERG, CDCA7, PRIM1, CBX4, ABCG1, CEP78, CD3E, FXYD2, SERHL2, RMI1, GFI1, CC2D2B, BCL7A, CDC45, CASP3, CD1E, CD1B, CD1A, PLAGL2, ASF1A, NETO2, SIX6, E2F1,
CENPA, CCR9, GINS4, NCAPD2, SPC25, RAG1, DNMT3B, NKD2, GNB1L, PIGU, ZNF273, SF3A2, NCAPD3, BATF3, ITGB3BP, LDLRAD4, AKIP1, NT5DC4, PAQR3, POT1, ZNF518A, PPP2R3B, PSMC3IP, OR13F1, PTPN3,
ANAPC10, ARHGEF7, SLC7A6OS, RUNX1, ESD, PRKRIP1, TOPBP1, RAD51C, CENPB, PLCG1, AAR2, TIMELESS, FTSJ3, PMS2P1, EDC4, PTP4A2, FDFT1, BUB1B, CHEK1, FBXO5, C3orf38, IDH3B, ABCF2, GOT1L1, PPAT,
ZWINT, MCM5, C8orf76, STAU2, CACTIN, ZNF22, ERH, COPS6, EEFSEC, CLGN, TMEM106C, HNRNPC, GINS3, CENPC, SUPT6H, LSM1, MYBL2, UMPS, H2AZ2, NUP93, DSCC1, SMARCA4, FAM111A, GON4L, RBBP4,
TFDP2, ZNF195, ZNHIT3, SMYD3, PPIH, SET, PAXBP1, TPRKB, DROSHA, ADNP, DNA2, TCERG1, PSMB2, SIRT6, NIPA1, XRCC3, MED28, LOC730101, FNBP4, KIF22, FOXP4, CFL1P1, RBMX, KCTD9, PKMYT1,
SMARCC1, PYGO2, TACC3, KLHL15, SPOUT1, HNRNPR, HNRNPL, POC1A, NUTF2, RBCK1, CHD4, URM1, FADS1, MRPL18, COG1, CCND3, NPM2, GTSE1, NASP, ABCB7, ZNF567, H2AZ1, TCF12, SSRP1, SPAG5,
GRSF1, LETM1, CSNK2A1, NUP85, SAPCD2, ITGA4, UNG, BLMH, PSMB4, RTF1, RFC4, CPAP, SUPT16H, NKAPD1, CEP57, RPL27, SNX33, ATG4D, TCF7, ZNF443, GMNN, BARD1, SUZ12, RECQL4, TOP2B,
SEM1, GGCT, CYREN, SSBP1, PCCB, FAN1, IRX5, ORC1, ZNF232, MCM10, POLM, TCP1, TBC1D31, CNOT3, SSBP2, MBD3, CDC25C, CEP70, SAC3D1, CRABP1, TRAIP, FOXM1, CDCA8, MFHAS1, VANGL1,
LIG1, KIF4A, DIDO1, CENPE, UBASH3A, BIRC5, TOP3B, ERCC2, VRK1, DGCR8, IYD, IGFBP2, SUV39H1, NELFA, TMPO, PCGF3, PARD3, POLA2, ACIN1, NKIRAS2, BCL11B, DHPS, WRAP53, SNF8, NCOR2,
SFI1, KIFC1, EPHB6, CKS1B, MCM4, DIAPH1, CKAP5, STK11IP, SREBF2, ZNF430, PLK4, LRRC14, TROAP, BYSL, CCNA2, USP39, GFOD3P, FZD6, TMEM135, DYNC2I2, PIH1D1, TRIM28, SMU1, ATP5MF, KBTBD2,
UBE2T, STIL, SRSF4, KLHL17, C8orf33, HPF1, ZZEF1, MRPS5, HELB, ZBED3, ENY2, POLR3K, SEPTIN6, ZNF580, IMMT, NDST3, ZNF544, NARF, ZW10, PDK1, FCAMR, PCLAF, TUBB, POLR2B, HNRNPA1,
ANKRD40, RRM1, RPS3A, LDAH, HMGB3P1, GNPAT, RBM28, FBXL6, HIRIP3, PIDD1, PRKCQ, LCT, LRRC20, SMARCA5, ILF2, SNRPA, ABCD4, CHRND, SPEN, DDB2, FOXK2, DHX37, FBXO33, E2F8, UBE2A,
PAICS, RNF114, PKN3, SNRNP40, BRD7, DCAF15, ZFAND2B, ASXL1, POLR2J, NAT14, CREB3L4, RAB28, NAA38, NUP107, FTSJ1, HNRNPH1, ACP1, HTATSF1, GPANK1, NUDT5, PELI2, CES5A, DHFR, HNRNPD, CSTF1,
PIGQ, EHMT2, LETMD1, H1-10, SRSF2, CBFA2T2, PSME3, THEM6, NOP14, MLH1, MAP2K2, CDC25B, DNMT1, C9orf40, PIKFYVE, MAVS, CPSF7, TMEM63C, SIVA1, CTNNBL1, CD3G, OXSR1, OR51G1, TFAP2C, SEC31B,
CD3D, ZAP70, CCNF, DLGAP5, FANCA, GALNT6, LCK, CENPV, CTPS1, B3GNT2, SHCBP1, CHTF18, NUSAP1, E2F6, DTYMK, PCNT, H4C4, HMGB1, TENT2, RBM10, MPHOSPH6, SLC25A10, GLMN, CDK1, THOP1,
STX10, SAE1, FARSA, ARID1A, FN3KRP, SF3B2, NVL, HMGCS1, CASP8AP2, UQCC1, CDC7, AURKB, NCAPG, PSMC4, GTF3C5, TRMT5, BUB3, CCNB2, PAK2, NSMAF, PRC1, NHP2, ABHD17B, MGA, NUP58,
PSMA5, GCC1, NAE1, NUP50, CNOT10, MRPL9, VPREB1, PRKDC, PROM2, KIF20B, CENPH, DEF6, BMI1, DSN1, ANP32E, CHEK2, MSH6, EXOSC2, HMGCR, CEP55, SRP9, MAPRE1, RFWD3, DPM1, KYAT3,
TMEM131L, CEP72, ZNF18, PARP14, MTERF3, NNT, MED24, IFT52, NAPEPLD, TIMM17B, SLC39A8, RRM2, POLR3H, LSM12, RSAD1, MCRS1, MRPL42, MLX, WDR81, WDR77, ZNF767P, CDK5RAP3, OSBPL3, IDH2, HMGB3,
CDCA4, CD1C, OLA1, NMRAL1, NAP1L4, ICE2, ZDHHC12, GALNT2, CDKN2C, BCL7B, ACLY, EDEM1, LMNB1, SP3, SQLE, POLR2J2, NDUFA9, PDE7A, PSMA6, RWDD1, FBXO42, TIFA, ARFGAP1, RFC3, LSM3,
SPSB4, CDC6, MSH2, RFC2, CTBP1, DLD, P3H1, NANP, MTFR2, SREK1, TP53BP1, MRPS26, FADS2, ARF5, PHGDH, KDM1A, PPIL2, SLBP, CSE1L, POLE3, UTP23, BCL2L12, MAL, ARL16, ZMAT5,
ACYP1, SRSF3, ZNF839, HNRNPA2B1, DNAJC9, RIOX1, TMEM97, CALR, USP20, DTX2P1-UPK3BP1-PMS2P11, PARL, CD99, SCN3A, POLD3, SRP68, SKA1, NREP, RSBN1, GLO1, EXOC4, PGK1, GINS2, MPHOSPH9, PHF8, PIMREG,
RNASEH2A, ARHGAP19, FEN1, CENPN, NAP1L1, HENMT1, POLA1, S100PBP, HACD1, GATA3, RAB33A, WRN, DTL, AURKA, STAT5B, FHOD1, ITK, CKLF, ZDHHC13, LMNB2, TRPM7, GSE1, GNPDA1, ARMC1, USP1,
RFXAP, PAFAH1B3, RPL19, NUP43, HERC5, LCMT2, UBE2L6, SF3B4, FASTK, ELP6, KDM2B, MTMR4, SNRPE, FMNL1, RAD54L2, ATP5F1E, SH3RF1, RPL37, PARP10, UFD1, POLD2, CDK4, HMGXB4, TMEM39B, NDUFA13,
DCUN1D2, JARID2, NOLC1, ORC6, HMGN1, SFPQ, MTHFD1, KANSL2, OR51L1, NAA16, SMARCB1, ZNF266, HSD17B10, SNHG5, PVRIG, SYCP2, CIB4, SNRPG, CENPU, NOL11, PNN, TOMM22, KPNB1, ADSL, BUB1,
DDX50, PDPR, ELAVL1, RBBP5, SLC25A5, PTBP1, NIF3L1, EBP, PSMD3, CCT4, UNC5D, USH1G, DBF4, SNRPD2, PA2G4, AEN, FBXO46, NAT10, ZNF256, RPL30, IMPDH2, SNRPC, RDH16, CHD8, RAP1GDS1,
RPLP0, KHDRBS1, KIF20A, MCM2, MSL2, BAZ1B, RPUSD1, TUT4, SEMA4D, ATAD3A, KCTD5, SS18L1, NABP2, PAQR4, DDX23, NLE1, NDC1, MAK16, TXNRD1, NFYA, FBXL12, PSMA4, HMGA1, ALG6, RBBP8,
TEFM, GCAT, LBR, GPR108, KATNB1, ARHGEF10, LOC440792, PRKCSH, STMN1, SLC25A26, RAVER1, SEPTIN9, IGSF11, NLRP4, ABCC1, TM7SF3, ZMYND19, HAUS4, SMC1A, PTGES3, TMX1, MCPH1, FABP5, PPAN, DUT,
MTA1, RAN, PUS7, TEX10, CAD, ELP5, CD247, CELA3A, FBXO25, MIS18A, DCAF7, CLN6, TCFL5, TRIM32, STOML2, CIT, GMEB2, PTTG3P, EVPL, PSMA1, WDR59, ANAPC15, PLA2G12B, HADH, LAS1L,
WDR62, POLG2, UBE2C, DONSON, RELT, POLR2D, POLQ, OSTF1, GSS, PRRC1, TTK, UTP6, POLD1, CCNL2, FASTKD3, CPA4, SLC7A1, WDR55, CCNB1IP1, SFMBT1, RAE1, PTK7, IL12RB1, INTS7, MYO9B,
TIMM44, DHX40, CDCA7L, PCIF1, ZNHIT6, ELOVL3, NOAZFP, LYRM4, TRBC1, ANAPC1, RPS24, LPAR6, CDKN2D, UBE2S, TAF1C, REST, GCFC2, U2AF1, PSMA3, SPIRE2, POLR2G, KAT14, ELOC, TUBGCP3, MRPS7,
NIPSNAP1, PUF60, MICB, STK25, NRM, PREB, PTDSS1, PFAS, AKR1B1, TAF5, DCTPP1, AGBL5, DKC1, SLC5A6, SRARP, CEP85, DDX46, MTHFD2, GARIN3, CHD1, RPL14, NOP2, HP1BP3, UBA6, KCNE1,
XPO1, SLC35A4, GRAP2, TCF3, SETD1B, ZNF211, BMS1, DND1, TXN, RPA3, ADNP2, CFAP20, MRPL16, POP7, PRPF3, DEK, YARS1, IDI1, MRPL49, GSDMB, CBX3, NUP54, NARS2, MSX1, CDC23,
ASB6, EIF2B3, RALGAPB, EME1, PSIP1, MEA1, NCBP1, ZNF710, ATF4, MRPL11, PILRB, TRNAU1AP, WBP11, STAG2, APIP, MYC, VDAC3, RANBP9, DBN1, CECR2, MYO19, WSB1, MCU, PANK3, CTDSPL2,
DCAF1, ING1, FDPS, GMDS, ANP32B, NELFE, PITPNC1, ZNF572, ABRACL, ATP2A3, HSPA14, MRPS27, XKR7, IL2RG, SND1, RTRAF, ECT2, MIMS1, RPAP3, DPP3, MRPS33, PAGR1, TBCA, BDH2, CSNK2B,
INTS12, KAT2A, KAT7, HNRNPF, MZT2A, ZSWIM2, PRPF39, NUCB2, JADE1, CENPF, RAB7B, CCNE1, GSC, PCM1, ILF3, ANKZF1, PLK1, ANAPC5, TDP1, RNF4, ZFC3H1, NCAPH, TWNK, QPRT, TMEM69,
CENPT, RASGRP1, GTF3C3, ZNF43, CCNB1, FKBPL, GRAMD4, SLA2, MRPL15, RBM23, THSD4, C18ORF21, TRIP13, IRAG2, NUP37, KHSRP, HMGN2, AATF, CTCF, GTF3A, COPS5, TIPIN, RAB39B, BID, SAAL1,
COPS7B, DENND2D, ATIC, BRI3BP, OR2C3, AHI1, MFAP1, NFYB, HMGB2, MRPL48, CHCHD7, RFX5, GJD2, EEF1D, TARDBP, AGK, OR10Z1, ING2, PLCXD1, GLA, HBS1L, RUVBL1, C9orf78, SLC25A32, ICE1,
RPL29, RTL6, ST6GALNAC1, ZBTB24, PRPF38B, EIF3I, TEX30, PAX6, PIK3R4, SRP72, ZNF501, TTTY14, PNKP, FASN, SRSF9, HDGF, CNOT1, ZGPAT, COX4I2, DOLPP1, MNX1, CCDC60, ERCC3, ZNF592, LDHA,
RPA2, CNOT7, LCP1, CHAMP1, CIZ1, CHRM4, EIF2S2, GPN1, ARL4C, MND1, AIP, MRPL22, METAP1, TJAP1, USP7, NUP62, CALCOCO2, FASTKD5, RCC1, GAR1, LINC00029, C19orf53, PRMT5, NME7, ZNF429,
ANP32A, CEP43, USP37, S100Z, CYP2R1, ZNF302, ABCE1, TBL1XR1, CEPT1, CPSF3, ACTRT3, OXSM, METTL17, COX11, HINT1, WFDC5, MAGOH, DHX38, SARNP, SNRPD3, PEX2, ATR, SMC4, WDR3, HMG20B,
TATDN2, GGNBP2, RNF169, CRY1, VPS26B, PMPCB, SUMO1, BCCIP, DHX8, CMTR1, NFRKB, CLP1, AQR, HAT1, PPA2, ZCRB1, PDE6D, TARS1, CIP2A, SLC1A4, PIK3R3, CXCR4, SNRPA1, ADAMTS13, BANF1,
BET1L

Low expression (382):
RAC1, SQSTM1, CLDN18, GSPT2, GNAI1, TSC22D3, HS3ST1, SGMS1, GATAD1, PROCR, BCL2L11, HTATIP2, ST7, PLXNC1, GLCE, REG1CP, SOS1, ECPAS, PTPN12, DHRS1, TTC28, HCG9, C11orf24, AZGP1P1, NDUFAF7,
TAAR3P, TNFAIP6, PLEC, ID2, CCND2, TM2D1, AGRN, LGALS4, ANTKMT, ZNF701, OSTM1, PRCP, ZFP36L1, ACTN4, TMEM212, HES2, GNA12, IQCE, HS3ST3B1, CETP, CRK, IMPACT, PLAG1, CD55, TRIM10,
POM121, SEC14L5, LILRA1, BPY2, C5AR1, MGAM, PADI4, LOC100130331, RUNX1T1, THPO, PCYOX1, PAH, SNX3, CCDC170, GADD45B, LRRFIP2, ITGA6, SPATS2L, FOLR1, NEURL1, FTH1, CGA, CSGALNACT1, H2BC17, TMEM106B,
ZMYND8, MXI1, APOBEC3B, IFT88, TARP, ZNF112, MS4A4A, CD63, TGFA, ABHD2, BICRAL, PLCB4, PLA2G1B, ST3GAL6, HEMK2, GPR137B, FBXO3, S100A6, PLA2G2A, LIPG, SLC14A1, ASB8, PCDHA9, ZNF385D, HIP1,
OS9, KRT33A, NHLRC2, EDNRA, ANKRD6, DHRS9, LGALS1, DACT1, CACNB4, ADGRG2, CREG1, REEP5, CPA3, TGFBR3, PRLR, ATG7, CNTN6, ACSM1, HADHB, C3orf52, BBS10, KCNG1, ID2B, ZNF197, LGALS3,
FBXW4P1, MUC4, AGTR1, UGT2B17, GYG1, MRPS18B, SPART, STOM, PKD1L1-AS1, IL6ST, NR3C2, SETD6, PNRC1, VTCN1, CAPN2, HAS2, DYM, INPP5A, STEAP1, ABCA1, QTRT1, EDNRB, CLDN4, GSN, ST6GALNAC5,
SGCG, GAS6, SOCS2, HSPA1A, CLEC10A, DLC1, NAALAD2, SULT2A1, SLC2A11, AJAP1, CDK5R2, AHSG, ADAM19, MATCAP2, CCL17, SETMAR, SLC17A3, EPCAM, TEAD1, EGLN3, IFNA8, DEFB1, AP4S1, PCSK5, SIRT1,
SP140, TWSG1, RALGPS2, KL, IFI44L, ODAM, PLAAT1, PLK2, XAF1, PACRG, ZNF350, UTS2, TRMO, MGC2889, CD209, KCNN2, B3GALT2, JAK2, LINC00588, CD151, CST3, TIMM8A, SUOX, PAPOLB, TNP2,
TMEM184C, RSF1, GATA4, HOXC6, SMARCA2, SLC6A5, B3GALNT1, LILRB2, LEFTY1, EPHA2, ABCC8, VGF, CELSR1, MSR1, H2AJ, BPNT1, LITAF, ADCY6, AHNAK, NEAT1, TNFSF15, ERI2, CEP162, CLCN5, BHMT2,
CPQ, FAM13C, CYP24A1, TMX4, FCGR2A, GPX2, TMOD1, FCGRT, ST8SIA1, MYLIP, SNHG20, DNAJC3, ALDH3A2, IFNA6, GPR183, SMAD3, LPAR4, OBSL1, KCNF1, TAOK2, PCDH7, SORBS2, PTGER2, FBXL4, MDFIC,
SLCO1C1, RAB2A, EVI5, MATN3, BCL2A1, MORC3, CXCL2, ACADVL, ADGRL3, BACH1, DUSP1, MAGEB4, MYH2, SLC31A2, LIN28A, TMED7, CYP39A1, ETAA1, MKRN3, ZNF492, SLC5A1, AFDN, ASTN2, MLN, MMP28,
GLG1, FBN2, UEVLD, SMARCA1, CADPS, OLIG2, COLGALT2, IL13RA1, FAM149B1, DCAF10, TBC1D30, OGG1, STAM2, CREBL2, SLC7A2, SELE, TST, CRTAM, SOX17, YPEL3, PTPRJ, JUN, SSX3, SLC18A1, NRTN,
EYA1, ACKR3, RAB11FIP2, PLA2G4A, ADCYAP1R1, PTPRB, ZNF268, SMR3A, KCNJ3, UBE4B, STX3, IRS1, MAF, GALC, GREB1, PRO2964, CH25H, IL33, FOSL2, PRR16, BCL6, TRIM8, NEK3, TRIM23, ANTXR1,
NFE2L3, INPP4B, TRAK1, SECTM1, GPLD1, FPR2, LRRC37A4P, BRDT, GALNT3, TFPI2, PWAR5, H2AC8, CYRIA, MALL, PGM3, RPGRIP1L, LDLRAP1, COL11A1, PSD3, SPARC, RTL8C, TRDV3, SCML1, SLC27A3, IFITM3,
PALMD, FAM224A, HEXA-AS1, DMC1, AVP, MGAT4C, IGFBP1, ZNF750, DUSP4, ATP1B4, PLXDC1, SPATA1, SLC38A4, RAB31, FER, MNS1, APLP2, IL1RN, ANGPT2, CP, MPZL2, DNAJC28, MTMR7, ZNF667, FCF1,
DDX43, ASB4, SLC2A3, HSPA5, GPALPP1, AREG, RAB1A

Gene list: Leukemialymphoblastic(MOLT-4)
